Organism: Homo sapiens
Source: Harmonizome dataset PFOCR Pathway Figure Associations 2024
Set type: pathway
Association: protein-pathway associations extracted from figures in published literature
Measurement: association by literature curation

Genes (11):
CDC25C CDK2 CDK4 FER FOS JUN KLHL27 PDK1 PINK1 RET SMG1

Set: PMC2581798__F3
Information flow through the JNK network (Pathway Figure Optical Character Recognition, )
Study: PMC2581798
Link: https://pfocr.wikipathways.org/figures/PMC2581798__F3.html
